Organism: Mus musculus
Source: miEAA, miRWalk Pathways mature

microRNAs (46):
mmu-let-7b-5p, mmu-mir-100, mmu-miR-101a-3p, mmu-miR-106b-5p, mmu-miR-124-3p, mmu-miR-126a-3p, mmu-miR-133a-3p, mmu-miR-133a-5p, mmu-miR-136-5p, mmu-miR-140-5p, mmu-miR-145a-5p, mmu-miR-149-5p, mmu-miR-155-5p, mmu-miR-15a-5p, mmu-miR-181b-5p, mmu-miR-18a-5p, mmu-miR-19b-3p, mmu-miR-22-3p, mmu-miR-223-3p, mmu-miR-23b-3p, mmu-miR-24-3p, mmu-miR-26a-5p, mmu-miR-27b-3p, mmu-miR-291a-3p, mmu-miR-291b-3p,
mmu-miR-294-3p, mmu-miR-295-3p, mmu-miR-297a-5p, mmu-mir-29a, mmu-miR-301b-3p, mmu-miR-302d-3p, mmu-miR-30a-5p, mmu-miR-324-3p, mmu-miR-340-5p, mmu-miR-34b-5p, mmu-miR-362-5p, mmu-miR-425-5p, mmu-miR-449a-5p, mmu-miR-455-3p, mmu-miR-503-5p, mmu-miR-541-5p, mmu-miR-709, mmu-miR-758-3p, mmu-miR-7b-5p, mmu-miR-9-5p, mmu-miR-93-5p

microRNA set: WP488 Alpha6 Beta4 Integrin Signaling Pathway
